Organism: Rattus norvegicus
Source: Rat Genome Database disease ontology annotations
Evidence codes: ISO sequence orthology; ISS sequence or structural similarity

Genes annotated directly (6):
- Nars2 (asparaginyl-tRNA synthetase 2, mitochondrial): ISO from ClinVar PMID:25741868
- Mrps22 (mitochondrial ribosomal protein S22): ISO from ClinVar PMID:25741868
- Gfm2 (GTP dependent ribosome recycling factor mitochondrial 2): ISO from ClinVar PMID:28492532
- Gfm1 (G elongation factor, mitochondrial 1): ISO from CTD; ISO from OMIM; ISO from ClinVar PMID:15537906; 1 more
- Mrpl44 (mitochondrial ribosomal protein L44): ISO from ClinVar PMID:25741868
- Vars2 (valyl-tRNA synthetase 2, mitochondrial): ISO from ClinVar PMID:25741868

Disease: combined oxidative phosphorylation deficiency 1
A combined oxidative phosphorylation deficiency that has material basis in homozygous or compound heterozygous mutation in the GFM1 gene on chromosome 3q25.32.
Identifier: DOID:0111474
Synonyms: COXPD1; early fatal progressive hepatoencephalopathy; GFM1-RELATED CONDITION; hepatoencephalopathy due to combined oxidative phosphorylation defect type 1; hepatoencephalopathy due to COXPD1
Parent terms: is a autosomal recessive disease; is a combined oxidative phosphorylation deficiency; is a hepatic encephalopathy
